Choristoneura fumiferana: curated Gene Ontology annotations
Source: UniProt-GOA
Evidence codes: ISS sequence or structural similarity

cytochrome-c oxidase activity (molecular function, GO:0004129)
- COI (Cytochrome c oxidase subunit 1): enables, ISS
- COII (Cytochrome c oxidase subunit 2): enables, ISS

mitochondrial inner membrane (cellular component, GO:0005743)
- COI: located in, ISS
- COII: located in, ISS
